Organism: Homo sapiens
Source: Enrichr library Rummagene transcription factors
Set type: gene sets mined from supplementary tables of open-access papers
Resource: https://rummagene.com/

Genes (60):
ABCA4, ABLIM1, ADAMTS9, ARHGAP21, ARHGEF40, ARMC2, BDP1, BLTP3B, BRPF1, CFLAR, CIT, DDR1, DENND3, DIS3L, ECPAS, EFTUD2, EVC2, FBXO40, FLNB, GANAB, GPR179, HIF3A, HTT, KIF15, KIF3A,
MTOR, NLRP2, NLRP7, PARD3B, PDZD7, PI4KA, PIAS1, PKP4, PLA2G4A, PLEKHG5, RANBP2, RPGRIP1L, SCFD1, SHROOM3, SMTN, STAB1, STAG2, SYVN1, TBC1D9, TET2, TLL1, TMEM131L, TNXA, TNXB, TOGARAM2,
TRIT1, TRPM3, USP54, VPS11, VWA8, XIRP1, XPO7, ZAN, ZBTB18, ZFPM2

Set: PMC3738137-bjc2013359x6.pdf-3-NFKB2 NFKB2
Study: PMC3738137
